NUAK2 (NUAK family kinase 2)
Homo sapiens, KEA3, PhosphoNetworks.rawKSI library

Content: substrates found on protein microarrays (PhosphoNetworks)

Substrates (31):
- RBM17 (RNA binding motif protein 17)
- UBXN1 (UBX domain protein 1)
- PLCD4 (phospholipase C delta 4)
- CHEK2 (checkpoint kinase 2)
- LIG1 (DNA ligase 1)
- XRCC1 (X-ray repair cross complementing 1)
- TSC22D4 (TSC22 domain family member 4)
- NOC2L (NOC2 like nucleolar associated transcriptional repressor)
- CEP250 (centrosomal protein 250)
- NFATC4 (nuclear factor of activated T cells 4)
- CBX8 (chromobox 8)
- CNOT10 (CCR4-NOT transcription complex subunit 10)
- TOE1 (target of EGR1, exonuclease)
- MTA1 (metastasis associated 1)
- PRDX1 (peroxiredoxin 1)
- UPK3A (uroplakin 3A)
- PRKACB (protein kinase cAMP-activated catalytic subunit beta)
- VAMP4 (vesicle associated membrane protein 4)
- TSC22D3 (TSC22 domain family member 3)
- OTUD7B (OTU deubiquitinase 7B)
- CSRP3 (cysteine and glycine rich protein 3)
- CSDE1 (cold shock domain containing E1)
- HCLS1 (hematopoietic cell-specific Lyn substrate 1)
- GPBP1L1 (GC-rich promoter binding protein 1 like 1)
- BANF1 (barrier to autointegration nuclear assembly factor 1)
- TEAD3 (TEA domain transcription factor 3)
- KHDC4 (KH domain containing 4, pre-mRNA splicing factor)
- NEUROD1 (neuronal differentiation 1)
- CAMKK1 (calcium/calmodulin dependent protein kinase kinase 1)
- PLG (plasminogen)
- MYF6 (myogenic factor 6)
